cellular oxidant detoxification
Homo sapiens, Gene Ontology annotations

Any process carried out at the cellular level that reduces or removes the toxicity superoxide radicals or hydrogen peroxide.

Identifier: GO:0098869
Parent terms: is a cellular detoxification
Child terms with annotated genes: removal of superoxide radicals (14); cellular detoxification of hydrogen peroxide (2)
Aspect: biological process
Evidence codes: IDA direct assay; IEA electronic annotation; IMP mutant phenotype; ISS sequence or structural similarity

Genes annotated directly (6):
- SELENOT (selenoprotein T): involved in, ISS; IEA
- CP (ceruloplasmin): involved in, ISS
- SESN1 (sestrin 1): involved in, IMP PMID:15105503
- PRDX6 (peroxiredoxin 6): involved in, IMP PMID:10893423; IEA
- AMBP (alpha-1-microglobulin/bikunin precursor): involved in, IDA PMID:22096585; IDA PMID:23642167
- SESN2 (sestrin 2): involved in, IMP PMID:15105503; IDA PMID:26612684

Genes annotated directly: involved in, IEA (57):
ALB, ALOX5AP, APOE, APOM, CLIC1, CLIC2, DUOX2, EPX, FABP1, GPX1, GPX2, GPX3, GPX4, GPX5, GPX6, GPX7, GPX8, GSR, GSTA1, GSTA2, GSTK1, GSTM2, GSTM3, GSTO1, GSTO2,
GSTP1, GSTT1, GSTZ1, HBA1, HBB, IPCEF1, LPO, LTC4S, MGST1, MGST2, MGST3, MPO, NXN, PRDX3, PRDX4, PRDX5, PRXL2A, PTGES, PTGS1, PTGS2, PXDN, PXDNL, SELENOF, SELENOS, SRXN1,
TP53INP1, TPO, TXNDC2, TXNRD1, TXNRD2, TXNRD3, UBIAD1

Shown not to apply (1):
- SESN2 : involved in, IDA PMID:19113821

Complexes and other annotated entities (3):
- Mitochondrial thioredoxin reductase 2 complex: involved in, IEA
- Spermatid-associated thioredoxin reductase 3 complex: involved in, IEA
- Cytoplasmic thioredoxin reductase 1 complex: involved in, IEA

Further genes annotated to more specific terms (16):
TXN, MB, APOA4, ATP7A, NQO1, SOD3, NOS3, MT3, SOD1, CYGB, CAT, PRDX2, PRDX1, CCS, PARK7, SOD2
